GO term: ceramide glucosyltransferase activity
Species: Homo sapiens
Database: Gene Ontology annotations
Description: Catalysis of the reaction: an N-acylsphing-4-enine + UDP-alpha-D-glucose = a beta-D-glucosyl-(1<->1')-N-acylsphing-4-enine + H+ + UDP.
Identifier: GO:0008120
Parent terms: is a UDP-glucosyltransferase activity
Aspect: molecular function
Evidence codes: IBA biological aspect of ancestor; IDA direct assay; IEA electronic annotation; TAS traceable author statement

Genes annotated directly (1):
- UGCG (UDP-glucose ceramide glucosyltransferase): enables, IDA PMID:8643456; TAS; IEA; IBA
